Gene list: Lattice Corneal Dystrophy
Species: Homo sapiens
Database: Harmonizome dataset DisGeNET Gene-Disease Associations
Link: https://www.disgenet.org/browser/0/1/0/C1628319
Set type: disease
Association: gene-disease associations curated from genetic association studies
Measurement: genetic association by data aggregation from genome-wide association and other genetic association studies

Genes (12):
- ACTB (actin beta)
- APOE (apolipoprotein E)
- CD19 (CD19 molecule)
- FN1 (fibronectin 1)
- GCDH (glutaryl-CoA dehydrogenase)
- GSN (gelsolin)
- HP (haptoglobin)
- IL9 (interleukin 9)
- MATN4 (matrilin 4)
- SLBP (stem-loop histone mRNA binding protein)
- TGFBI (transforming growth factor beta induced)
- TTR (transthyretin)
